# STK39 (serine/threonine kinase 39)

Organism: Homo sapiens
Source: KEA3, PIPs library
Content: binding partners predicted by PIPs

Interacting proteins (5):
EGFR, ERBB2, FOS, FOSL2, HGS
